Norepinephrine
Homo sapiens, Harmonizome dataset DrugBank Drug Targets

Link: http://www.drugbank.ca/drugs/DB00368
Set type: drug
Association: protein-drug associations by manual literature curation
Measurement: association by literature curation

Genes (19):
SLC18A1, ADRB3, ADRB2, ADRA2C, SLC22A3, PAH, ADRA2B, ADRA1A, SLC22A5, ADRA1B, ADRB1, CYP1A2, SLC18A2, ADRA2A, SLC22A2, POU5F1, SLC22A1, ADRA1D, SLC6A2
